palatal shelf (part 1 of 3)
Mus musculus, Alliance of Genome Resources curated wild-type expression

Identifier: EMAPA:17362
Parent terms: part of maxillary process; part of upper jaw
Child terms with annotated genes: palatal shelf epithelium (213); palatal shelf mesenchyme (212); palatal rugae (50); palatine vasculature (3)
Aspect: anatomical structure

Genes expressed here (1067):
- Atp5mc3 (ATP synthase membrane subunit c locus 3): (TS22, RNA in situ) PMID:14681479
- Dgcr8: (TS22, RNA in situ) PMID:12705904; (TS21, RNA in situ) PMID:12705904
- Sdhc: (TS22, RNA in situ) PMID:14681479
- Plcl2: (TS22, RNA in situ) PMID:14681479
- Gdi2: (TS22, RNA in situ) PMID:14681479
- Kpna2: (TS22, RNA in situ) PMID:14681479
- Hnrnpdl: (TS22, RNA in situ) PMID:14681479
- Itgb6: (TS21, RT-PCR) PMID:27180663
- Zfp503: (TS20, RNA in situ) PMID:18351672; (TS22, RNA in situ) PMID:14681479; 2 more
- Slc32a1: (TS22, RNA in situ) PMID:14681479
- Ap2b1: (TS22, RNA in situ) PMID:14681479
- Pde3b: (TS22, RNA in situ) PMID:14681479
- Pax9: (TS20, RNA in situ) PMID:41253813; (TS21, RNA in situ) PMID:41253813; 1 more
- Sod2: (TS22, RNA in situ) PMID:14681479
- Map3k14: (TS22, RNA in situ) PMID:14681479
- Ttn: (TS21, RT-PCR) PMID:30121012
- Has1: (TS21, RT-PCR) PMID:36358989; (TS21, immunohistochemistry) PMID:23382716
- Fn1: (TS23, immunohistochemistry) PMID:9482226; (TS21, RT-PCR) PMID:27180663; 5 more
- Tenm1: (TS22, RNA in situ) PMID:14681479
- Myl12a: (TS22, immunohistochemistry) PMID:40008102
- Psat1: (TS22, RNA in situ) PMID:14681479
- Vps26c: (TS22, RNA in situ) PMID:14681479
- Gli2: (TS19, RNA in situ) PMID:9006072
- Uck2: (TS22, RNA in situ) PMID:14681479
- Myh3: (TS21, RT-PCR) PMID:30121012
- Sem1: (TS22, RNA in situ) PMID:14681479
- Wnt16: (TS21, RT-PCR) PMID:19598129; (TS22, RNA in situ) PMID:14681479; 1 more
- Kera (keratocan): (TS23, RNA in situ) PMID:21267068
- Gjb2: (TS22, RNA in situ) PMID:14681479
- Sdha: (TS22, RNA in situ) PMID:14681479
- Cdkn2c: (TS22, RT-PCR) PMID:17177285; (TS20, RT-PCR) PMID:17177285; 1 more
- Corin: (TS21, RNA in situ) PMID:33898467; (TS21, RT-PCR) PMID:33898467
- Nme7: (TS22, RNA in situ) PMID:14681479
- Vill: (TS23, RNA in situ) PMID:21267068
- Fdps: (TS22, RNA in situ) PMID:14681479
- Lsp1 (lymphocyte specific 1): (TS23, RNA in situ) PMID:21267068
- Eno1 (enolase 1, alpha non-neuron): (TS22, RNA in situ) PMID:14681479
- Traf4: (TS22, RNA in situ) PMID:14681479
- Aldh18a1: (TS22, RNA in situ) PMID:14681479
- Gart: (TS22, RNA in situ) PMID:14681479
- Mmp13: (TS22, western) PMID:10731089; (TS22, RNA in situ) PMID:7669731; 6 more
- Cpxm1: (TS22, RNA in situ) PMID:14681479
- Alox12e: (TS22, RNA in situ) PMID:14681479
- Cyp1a1: (TS20, RT-PCR) PMID:10048155; (TS22, RT-PCR) PMID:10048155; 1 more
- Slc27a3: (TS22, RNA in situ) PMID:14681479
- Zic1: (TS21, RT-PCR) PMID:30121012
- Dazap1: (TS22, RNA in situ) PMID:14681479
- Spp1: (TS21, RT-PCR) PMID:30121012
- Ntf3: (TS22, RNA in situ) PMID:14681479
- Actn2: (TS21, RT-PCR) PMID:30121012
- Csl: (TS22, RNA in situ) PMID:14681479
- Erh: (TS22, RNA in situ) PMID:14681479
- Pam: (TS23, RNA in situ) PMID:21267068
- Scyl1: (TS23, RNA in situ) PMID:21267068
- Nr3c1: (TS21, northern) PMID:7635930; (TS21, western) PMID:7635930; 11 more
- Ehhadh (enoyl-Coenzyme A, hydratase/3-hydroxyacyl Coenzyme A dehydrogenase): (TS22, RNA in situ) PMID:14681479
- Arhgap29: (TS21, RNA in situ) PMID:23008150
- Cdh6: (TS22, RNA in situ) PMID:14681479
- Idh1: (TS22, RNA in situ) PMID:14681479
- Psap: (TS22, RNA in situ) PMID:14681479
- Actr10: (TS22, RNA in situ) PMID:14681479
- Mecom: (TS21, RNA in situ) PMID:41253813; (TS20, RNA in situ) PMID:41253813
- Cdh19 (cadherin 19, type 2): (TS22, RNA in situ) PMID:14681479
- Irx2: (TS22, RNA in situ) PMID:14681479
- Plekha2: (TS23, RNA in situ) PMID:21267068
- Nrdc: (TS20, RT-PCR) PMID:21574244
- Mrpl13: (TS21, RT-PCR) PMID:17520166
- Ddx3x: (TS22, RNA in situ) PMID:14681479
- Meox2: (TS23, RNA in situ) PMID:21267068; (TS21, RNA in situ) PMID:41253813; 6 more
- Ldha: (TS22, RNA in situ) PMID:14681479
- Zfhx4: (TS21, RNA in situ) PMID:39320016
- Sema7a: (TS22, RNA in situ) PMID:14681479
- Dlx6: (TS21, RT-PCR) PMID:31340933; (TS22, RT-PCR) PMID:31340933
- Zbtb20: (TS22, RNA in situ) PMID:14681479; (TS22, RNA in situ) PMID:17953485
- App: (TS22, RNA in situ) PMID:14681479
- Myb: (TS22, RNA in situ) PMID:14681479
- Rnf149: (TS22, RNA in situ) PMID:14681479
- E2f4: (TS22, RNA in situ) PMID:14681479
- Atp6v0e (ATPase, H+ transporting, lysosomal V0 subunit E): (TS22, RNA in situ) PMID:14681479
- Casp3: (TS22, immunohistochemistry) PMID:25382630; (TS21, immunohistochemistry) PMID:36789910; 1 more
- Ldb3: (TS22, RNA in situ) PMID:14681479
- Sntb1: (TS21, RT-PCR) PMID:17520166
- Otx2: (TS22, RNA in situ) PMID:14681479
- Dlx3: (TS21, RT-PCR) PMID:31340933; (TS22, RT-PCR) PMID:31340933
- AY074887: (TS20, western) PMID:16963447; (TS23, western) PMID:16963447; 3 more
- Cdh1: (TS21, RT-PCR) PMID:34150743; (TS22, RNA in situ) PMID:14681479
- Dars1: (TS22, RNA in situ) PMID:14681479
- Aco1: (TS22, RNA in situ) PMID:14681479
- Fgfr4: (TS22, RNA in situ) PMID:14681479
- Elovl1: (TS20, RT-PCR) PMID:21574244
- Thra: (TS22, RNA in situ) PMID:14681479
- Pla2g4e: (TS22, RNA in situ) PMID:14681479
- Ror1 (receptor tyrosine kinase-like orphan receptor 1): (TS22, RNA in situ) PMID:14681479
- Cdk5 (cyclin dependent kinase 5): (TS22, RNA in situ) PMID:14681479
- Hspb1: (TS22, RT-PCR) PMID:17177285; (TS21, RT-PCR) PMID:17177285; 1 more
- Lamc2: (TS23, RNA in situ) PMID:21267068
- Sv2a: (TS22, RNA in situ) PMID:14681479
- Pcna: (TS22, western) PMID:11354513; (TS21, western) PMID:11354513; 1 more
- Adamts18: (TS23, RNA in situ) PMID:21267068
- Col1a1: (TS21, RT-PCR) PMID:17177285; (TS22, immunohistochemistry) PMID:8984825; 3 more
- Creb1: (TS20, RT-PCR) PMID:7622577; (TS21, RT-PCR) PMID:7622577; 4 more
- Paxbp1: (TS22, RNA in situ) PMID:14681479
- Erbb2: (TS21, immunohistochemistry) PMID:42060361; (TS21, western) PMID:42060361
- Mir19b-2: (TS21, RT-PCR) PMID:22095742; (TS22, RT-PCR) PMID:22095742; 1 more
- Slc19a1: (TS22, RNA in situ) PMID:14681479
- Scube3: (TS21, knock-in reporter) PMID:20957652; (TS20, knock-in reporter) PMID:20957652; 1 more
- Gabra5: (TS21, RT-PCR) PMID:30121012
- Prol1: (TS22, RNase protection) PMID:9651522
- Wif1: (TS22, RNA in situ) PMID:14681479
- Prpf40a: (TS22, RNA in situ) PMID:14681479
- Fermt1 (fermitin family member 1): (TS22, RT-PCR) PMID:28604778
- Crb1 (crumbs family member 1, photoreceptor morphogenesis associated): (TS22, RNA in situ) PMID:14681479
- Dusp14: (TS22, RNA in situ) PMID:14681479
- AI606473: (TS22, RNA in situ) PMID:14681479
- Dld (dihydrolipoamide dehydrogenase): (TS22, RNA in situ) PMID:14681479
- Ak3: (TS22, RNA in situ) PMID:14681479
- Ugt1a6b: (TS22, RNA in situ) PMID:14681479
- Ldhc (lactate dehydrogenase C): (TS22, RNA in situ) PMID:14681479
- Id2: (TS22, RNA in situ) PMID:8922523
- Ctnna1: (TS22, RNA in situ) PMID:14681479
- Prdm16: (TS22, RNA in situ) PMID:17467076
- Pafah1b1: (TS22, RNA in situ) PMID:14681479
- Pla2g7: (TS22, RNA in situ) PMID:14681479
- Impa1: (TS22, RNA in situ) PMID:14681479
- Gmpr: (TS22, RNA in situ) PMID:14681479
- Birc5: (TS22, RNA in situ) PMID:14681479
- Lmcd1: (TS21, RNA in situ) PMID:33898467; (TS21, RT-PCR) PMID:33898467
- Mmp9: (TS22, RT-PCR) PMID:10731089; (TS21, RT-PCR) PMID:10731089; 4 more
- H2-Oa: (TS23, RNA in situ) PMID:21267068
- Efnb3: (TS22, RNA in situ) PMID:17953485
- Odr4 (odr4 GPCR localization factor homolog): (TS23, RNA in situ) PMID:21267068
- Cux1: (TS22, RNA in situ) PMID:14681479
- Anp32a: (TS22, RNA in situ) PMID:14681479
- Pde7a: (TS22, RNA in situ) PMID:14681479
- Plxnb1: (TS22, RNA in situ) PMID:14681479
- Gstm2 (glutathione S-transferase, mu 2): (TS22, RNA in situ) PMID:14681479
- Pklr: (TS22, RNA in situ) PMID:14681479
- Aass: (TS22, RNA in situ) PMID:14681479
- Aldh2: (TS22, RNA in situ) PMID:14681479
- Kars1: (TS22, RNA in situ) PMID:14681479
- Tspan4: (TS23, RNA in situ) PMID:21267068
- Elk3: (TS22, RNA in situ) PMID:14681479
- Map3k1: (TS20, RT-PCR) PMID:17177285; (TS22, RT-PCR) PMID:17177285; 1 more
- Foxd1: (TS21, RNA in situ) PMID:33898467; (TS22, RNA in situ) PMID:14681479; 1 more
- Rps26: (TS22, immunohistochemistry) PMID:28232668; (TS23, immunohistochemistry) PMID:28232668; 1 more
- Septin7: (TS22, RNA in situ) PMID:14681479
- Mup2: (TS23, RNA in situ) PMID:21267068
- Ywhab: (TS21, RT-PCR) PMID:24206222
- Scg2: (TS22, RNA in situ) PMID:14681479
- Etv4: (TS21, RT-PCR) PMID:34150743
- Cdh3: (TS22, RT-PCR) PMID:28604778; (TS22, RNA in situ) PMID:14681479
- Vim: (TS22, RNA in situ) PMID:14681479
- Gm20186: (TS22, RNA in situ) PMID:14681479
- Pgam2: (TS22, RNA in situ) PMID:14681479
- Kif11: (TS22, RNA in situ) PMID:14681479
- Btg3: (TS22, RNA in situ) PMID:14681479
- Kdm6b: (TS21, RNA in situ) PMID:35212626; (TS21, western) PMID:35212626
- Wnt7a (WNT family member 7A): (TS22, RNA in situ) PMID:14681479; (TS22, RNA in situ) PMID:17953485
- Fzd4: (TS22, RNA in situ) PMID:14681479; (TS21, RNA in situ) PMID:18948417
- Eno2: (TS22, RNA in situ) PMID:14681479
- Gnpat: (TS22, RNA in situ) PMID:14681479
- Foxa1: (TS22, RNA in situ) PMID:14681479
- Abcg1: (TS22, RNA in situ) PMID:14681479
- Chkb: (TS22, RNA in situ) PMID:14681479
- Neb: (TS21, RT-PCR) PMID:30121012
- Mdh2: (TS22, RNA in situ) PMID:14681479
- Gabpa: (TS22, RNA in situ) PMID:14681479
- Slc8a1: (TS22, RNA in situ) PMID:14681479
- Colec10: (TS21, immunohistochemistry) PMID:28301481
- Pnrc1: (TS22, RNA in situ) PMID:14681479
- Uchl1: (TS22, RNA in situ) PMID:14681479
- Col7a1: (TS22, RT-PCR) PMID:28604778
- Scd2: (TS22, RNA in situ) PMID:14681479
- Ide: (TS22, RNA in situ) PMID:14681479
- Col6a1: (TS22, RNA in situ) PMID:14681479
- Plk3: (TS20, RT-PCR) PMID:21574244
- Nme1: (TS22, RNA in situ) PMID:14681479
- Ndufa10: (TS22, RNA in situ) PMID:14681479
- Por: (TS22, RNA in situ) PMID:14681479
- Mymk: (TS21, RT-PCR) PMID:30121012
- Dlx5 (distal-less homeobox 5): (TS21, RT-PCR) PMID:31340933; (TS22, RT-PCR) PMID:31340933
- Phospho1: (TS23, RNA in situ) PMID:21267068
- Bmi1: (TS22, RNA in situ) PMID:14681479
- 1700018A04Rik: (TS21, RNA in situ) PMID:33898467
- Top2a: (TS22, RNA in situ) PMID:14681479
- Sfrp1 (secreted frizzled-related protein 1): (TS22, RNA in situ) PMID:14681479
- Timp2: (TS22, RT-PCR) PMID:10731089; (TS20, RT-PCR) PMID:10731089; 1 more
- Nkx2-1: (TS22, RNA in situ) PMID:14681479
- Gata1: (TS22, RNA in situ) PMID:14681479
- Brwd1: (TS22, RNA in situ) PMID:14681479
- Ca2: (TS22, RNA in situ) PMID:14681479
- Pds5a: (TS22, RNA in situ) PMID:14681479
- Cd83: (TS22, RT-PCR) PMID:20506229
- L1cam: (TS22, RNA in situ) PMID:14681479
- Smad2: (TS23, western) PMID:12815624; (TS21, northern) PMID:14502566; 9 more
- Hk1: (TS22, RNA in situ) PMID:14681479
- Cdk14: (TS22, RNA in situ) PMID:14681479
- Hpgds: (TS22, RNA in situ) PMID:14681479
- Eln: (TS23, RNA in situ) PMID:21267068
- Flnb: (TS23, RNA in situ) PMID:21267068
- Lix1: (TS22, RNA in situ) PMID:14681479
- Ntan1: (TS22, RNA in situ) PMID:14681479
- Mgst3: (TS22, RNA in situ) PMID:14681479
- Dctpp1: (TS23, RNA in situ) PMID:21267068
- Cyp26b1: (TS22, RNA in situ) PMID:14681479; (TS22, RNA in situ) PMID:11744378; 2 more
- Uqcr10: (TS22, RNA in situ) PMID:14681479
- Adcy2: (TS22, RNA in situ) PMID:14681479
- Dusp6: (TS22, RNA in situ) PMID:11960712; (TS21, RT-PCR) PMID:33898467; 2 more
- Epha3: (TS22, RNA in situ) PMID:14681479; (TS23, RNA in situ) PMID:21267068
- Itgb1: (TS21, RT-PCR) PMID:27180663
- Srebf1: (TS22, RNA in situ) PMID:14681479
- Ntn1: (TS21, immunohistochemistry) PMID:25704602
- Gch1: (TS22, RNA in situ) PMID:14681479
- Parvb: (TS23, RNA in situ) PMID:21267068
- Ndrg1: (TS23, RNA in situ) PMID:21267068; (TS21, RT-PCR) PMID:30121012
- Elf1: (TS22, RNA in situ) PMID:14681479
- Mir19a: (TS21, RT-PCR) PMID:22095742; (TS20, RT-PCR) PMID:22095742; 1 more
- Ano1: (TS22, RNA in situ) PMID:14681479; (TS19, RNA in situ) PMID:19059364
- Penk: (TS22, RNA in situ) PMID:14681479
- Notch1: (TS20, RNA in situ) PMID:11731257
- Ror2: (TS21, RNA in situ) PMID:18948417
- Ets1: (TS22, RNA in situ) PMID:14681479
- Atf2: (TS20, RT-PCR) PMID:17177285; (TS21, RT-PCR) PMID:17177285; 1 more
- Islr2: (TS22, RNA in situ) PMID:14681479
- Vdac2: (TS22, RNA in situ) PMID:14681479
- Fhl1: (TS22, RNA in situ) PMID:14681479
- Ddah1: (TS21, RNA in situ) PMID:33898467; (TS21, RT-PCR) PMID:33898467
- Aco2: (TS22, RNA in situ) PMID:14681479
- Pitx1: (TS22, RNA in situ) PMID:14681479; (TS22, RT-PCR) PMID:21195053; 1 more
- Exoc2: (TS21, RNA in situ) PMID:33898467; (TS21, RT-PCR) PMID:33898467
- Prmt2: (TS22, RNA in situ) PMID:14681479
- Lox: (TS22, RNA in situ) PMID:14681479
- Jup: (TS22, RT-PCR) PMID:28604778
- Svop: (TS22, RNA in situ) PMID:14681479
- Tbx1: (TS21, RT-PCR) PMID:22972661; (TS21, RT-PCR) PMID:30121012
- Adcy8: (TS22, RNA in situ) PMID:17953485; (TS22, RNA in situ) PMID:14681479
- Otx1: (TS22, RNA in situ) PMID:17953485; (TS22, RNA in situ) PMID:14681479
- Mapk8: (TS20, western) PMID:17177285; (TS21, western) PMID:17177285; 1 more
- Mir20a: (TS21, RT-PCR) PMID:22095742; (TS20, RT-PCR) PMID:22095742; 1 more
- Lztr1 (leucine-zipper-like transcriptional regulator, 1): (TS22, RNA in situ) PMID:14681479
- Spdef: (TS22, RNA in situ) PMID:14681479
- Hsd17b10: (TS22, RNA in situ) PMID:14681479
- Galnt18: (TS22, RNA in situ) PMID:14681479
- Prim2: (TS22, RNA in situ) PMID:14681479
- Tmeff1: (TS22, RNA in situ) PMID:14681479
- Gabrg2: (TS21, RT-PCR) PMID:30121012
- Smoc2 (SPARC related modular calcium binding 2): (TS21, RNA in situ) PMID:33898467; (TS21, RT-PCR) PMID:33898467
- Sall3: (TS23, RNA in situ) PMID:21267068
- Satb2: (TS22, RNA in situ) PMID:21089028; (TS21, RNA in situ) PMID:21089028; 5 more
- Arf3: (TS22, RNA in situ) PMID:14681479
- Foxf1: (TS21, RT-PCR) PMID:33898467; (TS21, RNA in situ) PMID:33898467
- Ehmt2: (TS22, RNA in situ) PMID:14681479
- Hes3: (TS22, RNA in situ) PMID:14681479
- Smad1: (TS22, RNA in situ) PMID:14681479
- Phgdh (3-phosphoglycerate dehydrogenase): (TS22, RNA in situ) PMID:14681479
- Pde1a: (TS22, RNA in situ) PMID:14681479
- Arg1: (TS22, RNA in situ) PMID:14681479
- Pfkl: (TS22, RNA in situ) PMID:14681479
- Prdx2: (TS22, RNA in situ) PMID:14681479
- Maoa: (TS22, RNA in situ) PMID:14681479
- Mif: (TS22, RNA in situ) PMID:14681479
- Btf3: (TS22, RNA in situ) PMID:14681479
- Wnt3a: (TS22, RNA in situ) PMID:14681479; (TS22, RNA in situ) PMID:17953485
- Bhlhe22: (TS22, RNA in situ) PMID:14681479
- Dusp1: (TS22, RNA in situ) PMID:14681479
- Ywhah: (TS22, RNA in situ) PMID:14681479
- Runx3: (TS22, RNA in situ) PMID:14681479
- Tnrc6a: (TS22, RNA in situ) PMID:14681479
- Rflna: (TS23, RNA in situ) PMID:21267068
- Lhx6: (TS22, RNA in situ) PMID:14681479
- Chodl: (TS22, RNA in situ) PMID:14681479
- Mylip: (TS22, RNA in situ) PMID:14681479
- Fgf18: (TS19, RNA in situ) PMID:33034111; (TS22, RNA in situ) PMID:33034111; 5 more
- Mir17: (TS20, RT-PCR) PMID:22095742; (TS22, RT-PCR) PMID:22095742; 1 more
- Mapk13: (TS22, RT-PCR) PMID:17177285; (TS20, RT-PCR) PMID:17177285; 1 more
- Six1: (TS20, RNA in situ) PMID:39320016
- Ddah2 (DDAH family member 2, ADMA independent): (TS22, RNA in situ) PMID:14681479
- Dpf2: (TS22, RNA in situ) PMID:14681479
- Carmil1: (TS23, RNA in situ) PMID:21267068
- Mapk6 (mitogen-activated protein kinase 6): (TS22, RNA in situ) PMID:14681479
- Ano10: (TS22, RNA in situ) PMID:19059364; (TS20, RNA in situ) PMID:19059364; 1 more
- Pkp3: (TS22, RT-PCR) PMID:28604778
- Uqcrc1: (TS22, RNA in situ) PMID:14681479
- Wnt2: (TS22, RT-PCR) PMID:19598129; (TS21, RT-PCR) PMID:19598129
- Ccn2: (TS23, RNA in situ) PMID:21267068
- 9530067D14Rik: (TS21, RT-PCR) PMID:17520166
- Os9 (amplified in osteosarcoma): (TS22, RNA in situ) PMID:14681479
- Mxd1: (TS22, RNA in situ) PMID:14681479
- Slfn3: (TS22, RNA in situ) PMID:14681479
- Plcb3: (TS22, RNA in situ) PMID:14681479
- Acly: (TS22, RNA in situ) PMID:14681479
- Col1a2: (TS21, immunohistochemistry) PMID:8984825; (TS22, immunohistochemistry) PMID:8984825
- Mapk1: (TS20, western) PMID:17177285; (TS21, western) PMID:42060361; 4 more
- Abcc5: (TS22, RNA in situ) PMID:14681479
- Hoxa2: (TS21, immunohistochemistry) PMID:20809987; (TS22, RNA in situ) PMID:14681479
- Gcat: (TS22, RNA in situ) PMID:14681479
- Gabrb3: (TS21, RT-PCR) PMID:30121012
- Echs1: (TS22, RNA in situ) PMID:14681479
- Taf1d: (TS22, RNA in situ) PMID:14681479
- Acsl5 (acyl-CoA synthetase long-chain family member 5): (TS22, RNA in situ) PMID:14681479
- Glud1: (TS22, RNA in situ) PMID:14681479
- Plxnb2: (TS22, RNA in situ) PMID:14681479
- Gja1: (TS22, RNA in situ) PMID:14681479; (TS22, RNA in situ) PMID:14729836
- Septin5: (TS22, RNA in situ) PMID:14681479
- Trp53: (TS21, RNA in situ) PMID:35212626; (TS21, RT-PCR) PMID:35212626
- Jazf1: (TS21, RT-PCR) PMID:33898467; (TS21, RNA in situ) PMID:33898467
- Ext1: (TS22, RNA in situ) PMID:14681479
- Mthfd1 (methylenetetrahydrofolate dehydrogenase (NADP+ dependent), methenyltetrahydrofolate cyclohydrolase, formyltetrahydrofolate synthase): (TS22, RNA in situ) PMID:14681479
- Atm: (TS22, RNA in situ) PMID:14681479
- Tnxb: (TS21, RT-PCR) PMID:32581832; (TS23, RT-PCR) PMID:32581832; 1 more
- Pgrmc1: (TS22, RNA in situ) PMID:14681479
- Neo1: (TS22, RNA in situ) PMID:14681479
- Llgl1: (TS22, RNA in situ) PMID:14681479
- Tmod3: (TS22, RNA in situ) PMID:14681479
- Ptpru: (TS22, RNA in situ) PMID:14681479
- Elf4: (TS22, RNA in situ) PMID:14681479
- Npepps (aminopeptidase puromycin sensitive): (TS22, RNA in situ) PMID:14681479
- Sptlc3: (TS22, RNA in situ) PMID:14681479
- Pkdcc: (TS22, knock-in reporter) PMID:19465597
- Calm1: (TS22, RNA in situ) PMID:14681479
- Pank1: (TS22, RNA in situ) PMID:14681479
- Efnb2: (TS22, RT-PCR) PMID:38280850; (TS22, immunohistochemistry) PMID:8947026
- Ifngr2: (TS22, RNA in situ) PMID:14681479
- Shh (sonic hedgehog signaling molecule): (TS20, RNA in situ) PMID:19087265; (TS20, RNA in situ) PMID:39831750; 6 more
- Mir200b: (TS21, RT-PCR) PMID:22095742; (TS22, RT-PCR) PMID:22095742; 3 more
- Aadac: (TS22, RNA in situ) PMID:14681479
- Foxf2: (TS23, RNA in situ) PMID:21267068; (TS21, RT-PCR) PMID:33898467
- Plod2: (TS22, RNA in situ) PMID:14681479
- Hgd: (TS22, RNA in situ) PMID:14681479
- Cimap3: (TS20, RNA in situ) PMID:25080064; (TS21, RNA in situ) PMID:25080064
- Slc35f2: (TS23, RNA in situ) PMID:21267068
- Tgfbr3: (TS21, RT-PCR) PMID:27180663
- Nfs1: (TS22, RNA in situ) PMID:14681479
- Hk3: (TS22, RNA in situ) PMID:14681479
- Kif5b: (TS22, RNA in situ) PMID:14681479
- Fgf7 (fibroblast growth factor 7): (TS21, RT-PCR) PMID:19934017; (TS22, RNA in situ) PMID:14681479
- Mcm7 (minichromosome maintenance complex component 7): (TS22, RNA in situ) PMID:14681479
- Abl1: (TS22, RNA in situ) PMID:14681479
- Pde4dip: (TS22, RNA in situ) PMID:14681479
- Rpp14: (TS22, RNA in situ) PMID:14681479
- Prdx1: (TS22, RNA in situ) PMID:14681479
- Nudt21: (TS22, RNA in situ) PMID:14681479
- Nme2: (TS22, RNA in situ) PMID:14681479
- Araf: (TS21, RT-PCR) PMID:17177285; (TS20, RT-PCR) PMID:17177285; 1 more
- Pou3f1: (TS22, RNA in situ) PMID:14681479
- Slc44a1: (TS23, RNA in situ) PMID:21267068
- Dclk2: (TS22, RNA in situ) PMID:14681479
- Bub1b: (TS22, RNA in situ) PMID:14681479
- Negr1 (neuronal growth regulator 1): (TS22, RNA in situ) PMID:14681479
- E2f1: (TS20, RT-PCR) PMID:17177285; (TS21, RT-PCR) PMID:17177285; 4 more
- Ube3b: (TS22, RNA in situ) PMID:14681479
- Fzd2: (TS22, RNA in situ) PMID:17953485; (TS22, RNA in situ) PMID:14681479
- Urod: (TS22, RNA in situ) PMID:14681479
- Lipg: (TS22, RNA in situ) PMID:14681479
- Prrx2: (TS23, RNA in situ) PMID:21267068; (TS22, RNA in situ) PMID:1680375; 3 more
- Epha7: (TS22, RNA in situ) PMID:14681479; (TS23, RNA in situ) PMID:26941654; 1 more
- Cox4i1: (TS22, RNA in situ) PMID:14681479
- Prim1: (TS22, RNA in situ) PMID:14681479
- Kdm6a: (TS21, RNA in situ) PMID:35212626; (TS21, western) PMID:35212626
- Cbx5: (TS22, RNA in situ) PMID:14681479; (TS21, RT-PCR) PMID:17520166
- Kdelr2: (TS23, RNA in situ) PMID:21267068
- Acad9: (TS22, RNA in situ) PMID:14681479
- Lhx5: (TS21, RT-PCR) PMID:30121012
- Kras: (TS21, RT-PCR) PMID:17177285; (TS20, RT-PCR) PMID:17177285; 1 more
- Atp6v1a: (TS22, RNA in situ) PMID:14681479
- Esrrb: (TS22, RNA in situ) PMID:14681479
- Ppa1: (TS23, RNA in situ) PMID:21267068
- Nrip1 (nuclear receptor interacting protein 1): (TS22, RNA in situ) PMID:14681479
- Aldh1a3: (TS22, RNA in situ) PMID:14681479
- Med14: (TS22, RNA in situ) PMID:14681479
- Sod1: (TS22, RNA in situ) PMID:14681479
- Max (Max protein): (TS20, RT-PCR) PMID:17177285; (TS22, RT-PCR) PMID:17177285; 1 more
- Acad8: (TS22, RNA in situ) PMID:14681479
- Cpt1a: (TS22, RNA in situ) PMID:14681479
- Hsp90aa1: (TS21, immunohistochemistry) PMID:12136260
- Nek6: (TS22, RNA in situ) PMID:14681479
- Ccnl2: (TS22, RNA in situ) PMID:14681479
- Fzd10: (TS22, RNA in situ) PMID:14681479
- Zeb1: (TS20, RT-PCR) PMID:14643678; (TS22, RT-PCR) PMID:22261924; 1 more
- Mapk14: (TS22, western) PMID:17177285; (TS21, western) PMID:27180663; 2 more
- Smad3: (TS20, western) PMID:14502566; (TS22, northern) PMID:14502566; 5 more
- Spry2: (TS23, RT-PCR) PMID:21195053; (TS22, RT-PCR) PMID:21195053; 2 more
- Plcd3: (TS22, RNA in situ) PMID:14681479
- Gmppb: (TS22, RNA in situ) PMID:14681479
- Acat2: (TS22, RNA in situ) PMID:14681479
- Fzd6: (TS22, RNA in situ) PMID:14681479
- Akap8: (TS22, RNA in situ) PMID:14681479
- Csrp1: (TS23, RNA in situ) PMID:21267068; (TS22, RNA in situ) PMID:14681479
